Relations of Homo sapiens RTKN2 in curated interaction databases, through Pathway Commons

RTKN2 interacts with AGR2 (BioGRID) [PMID 30575818]; BRCA1 (BioGRID) [PMID 22990118]; CAPZB (BioGRID) [PMID 35271311]; IGHG1 (IntAct) [PMID 15174051]; PACSIN1 (IntAct/BioGRID) [PMID 20936779]; RHOB (BioGRID) [PMID 34079125]; RHOC (IntAct/BioGRID) [PMID 28514442, 33961781]; SH3KBP1 (IntAct/BioGRID) [PMID 28514442, 31980649, 33961781]; SMG6 (BioGRID) [PMID 29395067]; UBC (IntAct) [PMID 20360068].